# Anhedonia

Organism: Homo sapiens
Source: DisGeNET, curated associations
Class: Mental or Behavioral Dysfunction

Associated genes (24):
- OPRK1 (opioid receptor kappa 1): score 0.34; PSYGENET; 1 papers
- CACNA1C (calcium voltage-gated channel subunit alpha1 C): score 0.32; PSYGENET; 2 papers
- CRH (corticotropin releasing hormone): score 0.32; PSYGENET; 1 papers
- SLC6A3 (solute carrier family 6 member 3): score 0.32; PSYGENET; 1 papers
- ANK3 (ankyrin 3): score 0.31; PSYGENET; 1 papers
- COMT (catechol-O-methyltransferase): score 0.31; PSYGENET; 1 papers
- CRHR1 (corticotropin releasing hormone receptor 1): score 0.31; PSYGENET; 1 papers
- HTR1A (5-hydroxytryptamine receptor 1A): score 0.31; PSYGENET; 1 papers
- IDO1 (indoleamine 2,3-dioxygenase 1): score 0.31; PSYGENET; 1 papers
- KCNK2 (potassium two pore domain channel subfamily K member 2): score 0.31; PSYGENET; 1 papers
- SETDB1 (SET domain bifurcated histone lysine methyltransferase 1): score 0.31; PSYGENET; 1 papers
- DISC1 (DISC1 scaffold protein): score 0.31; PSYGENET; 1 papers
- SLC17A7 (solute carrier family 17 member 7): score 0.31; PSYGENET; 2 papers
- ATP1A3 (ATPase Na+/K+ transporting subunit alpha 3): score 0.30; PSYGENET; 1 papers
- CCR6 (C-C motif chemokine receptor 6): score 0.30; PSYGENET; 1 papers
- CCR7 (C-C motif chemokine receptor 7): score 0.30; PSYGENET; 1 papers
- CRHR2 (corticotropin releasing hormone receptor 2): score 0.30; PSYGENET; 1 papers
- DRD2 (dopamine receptor D2): score 0.30; PSYGENET; 1 papers
- GJA1 (gap junction protein alpha 1): score 0.30; PSYGENET; 1 papers
- MC4R (melanocortin 4 receptor): score 0.30; PSYGENET; 1 papers
- PITX3 (paired like homeodomain 3): score 0.30; PSYGENET; 1 papers
- MAPK1 (mitogen-activated protein kinase 1): score 0.30; PSYGENET; 1 papers
- SLC1A3 (solute carrier family 1 member 3): score 0.30; PSYGENET; 1 papers
- SLC6A4 (solute carrier family 6 member 4): score 0.30; PSYGENET; 2 papers

UMLS: C0178417
